hypertrophic cardiomyopathy 27
Homo sapiens, Rat Genome Database disease ontology annotations

A familial hypertrophic cardiomyopathy characterized by biventricular involvement and atypical distribution of hypertrophy that has material basis in homozygous or compound heterozygous mutation in the ALPK3 gene on chromosome 15q25.3.

Identifier: DOID:0061102
Synonyms: CMH27; familial hypertrophic cardiomyopathy 27
Parent terms: is a autosomal recessive disease; is a familial hypertrophic cardiomyopathy
Evidence codes: IAGP association of genotype and phenotype

Genes annotated directly (1):
- ALPK3 (alpha kinase 3): IAGP from ClinVar; IAGP from OMIM; IAGP from ClinVar PMID:16199547; 7 more
